Organism: Arabidopsis thaliana
Source: AGRIS AtRegNet

Confirmed direct targets, PMID 25533953 (5):
- CYP98A3 (cytochrome P450, family 98, subfamily A, polypeptide 3)
- 4CL1 (4-coumarate:CoA ligase 1)
- REV (Homeobox-leucine zipper family protein / lipid-binding START domain-containing protein)
- PHV (Homeobox-leucine zipper family protein / lipid-binding START domain-containing protein)
- PHB (Homeobox-leucine zipper family protein / lipid-binding START domain-containing protein)

Unconfirmed direct targets, activated, PMID 25265867 (1):
- VND7 (vascular related NAC-domain protein 7)

Transcription factor: TMO6 (AT5G60200)
